Staphylococcal Infections
Mus musculus, Rat Genome Database disease ontology annotations

Infections with bacteria of the genus STAPHYLOCOCCUS.

Identifier: DOID:9008885
Synonyms: Staphylococcal Infection
Parent terms: is a Gram-Positive Bacterial Infections
Child terms with annotated genes: immunodeficiency 107 (1); Staphylococcal Pneumonia (15); Staphylococcal Skin Infections (6); Methicillin-Resistant Staphylococcus Aureus Infection (1)
Evidence codes: IEP expression pattern; IMP mutant phenotype; ISO sequence orthology

Genes annotated directly (16):
- Ace (angiotensin I converting enzyme): ISO from CTD PMID:8186310
- Xrn1 (5'-3' exoribonuclease 1): susceptibility, ISO PMID:24847357
- Ltf (lactotransferrin): ISO PMID:10030017
- Cxcl15 (C-X-C motif chemokine ligand 15): ISO from CTD PMID:23661603
- Il10 (interleukin 10): treatment, ISO PMID:23993644
- Il4 (interleukin 4): susceptibility, ISO PMID:18422436
- Cd36 (CD36 molecule): ISO from CTD PMID:15690042
- Cftr (CF transmembrane conductance regulator): ISO PMID:28756021
- Csf3 (colony stimulating factor 3 (granulocyte)): ISO from CTD PMID:27737899
- Slc6a14 (solute carrier family 6 (neurotransmitter transporter), member 14): ISO PMID:28756021
- Il2 (interleukin 2): IEP PMID:21603642
- Stat2 (signal transducer and activator of transcription 2): ameliorates, IMP PMID:30337919
- Tlr2 (toll-like receptor 2): ISO from CTD PMID:23661603
- Slc11a1 (solute carrier family 11 (proton-coupled divalent metal ion transporters), member 1): ISO PMID:28756021
- Irak3 (interleukin-1 receptor-associated kinase 3): treatment, IEP PMID:28954388
- Cd163 (CD163 antigen): exacerbates, IMP PMID:32199911

Further genes annotated to more specific terms (18):
Ifnar1, Prkn, Il1b, Fn1, Otulin, Il15, Ptpn11, Nod2, Il17a, a, Il33, Ripk3, Srebf2, Sftpb, Cd86, Akt1, Serpinf1, Il18
